# USF1_A549_hg19_2 (part 2 of 2)

Organism: Homo sapiens
Source: Harmonizome dataset ENCODE Transcription Factor Binding Site Profiles
Set type: transcription factor binding site profile
Association: gene-transcription factor binding site profile associations by binding of transcription factor near transcription start site of gene in cell line
Measurement: transcription factor DNA-binding by ChIP-seq

Genes, continued:
KLF15, ATG14, MIR3648-1, MBD1, RRP7A, TRAPPC9, XRN2, MIR3651, QTRT1, MIR4471, H2AZ2, DNPH1, STAG1, PTPN23, PGAP6, ARMC9, USP28, CORO7, ELAC2, TP53INP1, H2AC11, BNIP3, C1QTNF2, FAM81A, ZNF146,
SBF2, TBC1D25, MIR4738, DNAJC25, PDX1, GABARAPL1, ARMCX5-GPRASP2, PFKM, ZNF79, PROSER3, MYO9A, CHM, TEX10, SRSF11, PC, PPP3R1, HMGB2, SUMF1, VPS33A, ORAI2, ATG5, SMA4, MYO1H, NHLRC1, BRF2,
HNRNPD, HOXA5, MIR1245A, ELK1, AP2S1, SGTA, SLC25A51, TMEM169, CSAD, MCM2, MAGI2, GNPTG, TMEM17, CLK2, GAREM2, CCN1, CGN, GJC3, KLHL28, ZNF628, POLR3G, MVK, SGMS1, TPT1, NUCB1,
RNF44, ARFGEF1, H2BC11, FHOD1, HIGD2A, B3GALT6, THEM4, MIX23, ATP5MC1, ABT1, RMP64, ARL6IP1, SNORD77, ZNF569, ZNF302, LINC03042, TMEM116, LSG1, EIF4A1, FRAT2, ZMYM6, SLC35E3, SNORA17A, ADAMTS17, ANKRD12,
PDK2, FAM86C2P, SLC41A1, RPS7, MIR3936, ZFP91-CNTF, MXD4, RSPH6A, GPAT4, USP2, PLCG1, HSD17B7P2, ATP6V1B2, TAF1, FAM227B, MAPK1IP1L, CAMTA2, GPRASP3, PGCKA1, MIR3178, HPS3, FBXL15, VPS37B, POLR3D, LRP3,
TSPOAP1, SNRPA, MAPK1, CCNC, TLCD1, ACSL3, SIK3, MNT, ZNF814, HDAC4, SHLD2, FDXR, CORO1B, GSTO2, CATSPERD, TMEM248, CNOT8, RPL18, PMS2P5, ZFYVE26, PRR13, TEFM, YWHAB, WDR90, E2F4,
HSPE1-MOB4, MCM8, LZTFL1, FUCA2, ZBTB1, TDG, ERAL1, INO80B, CCDC144A, CNPY3, GUF1, EFNA5, RUFY1, CREB3L4, TMEM132A, EIF2B4, ZCCHC3, ESCO2, ATP6V1H, LINC00240, AASDHPPT, NUP210, LINC01465, CSF1, AIMP2,
LETM1, FOXA3, GEMIN5, E2F3, C12orf76, SNORA21, RRP9, LSM10, CNPPD1, TAF5L, TSN, TENT4A, SEH1L, ST7-AS1, LIN37, NPY1R, AGPAT3, LOC145783, EIF4H, UBE4B, MIR1915HG, SLC26A2, HAGH, TCHP, CCNB1,
LEMD3, CLTA, NEMP1, C1orf174, MRPL15, IDUA, TXNDC9, HMOX1, HES1, INTS10, RAD51AP1, MOB3B, CEP89, ERP29, PTGS2, GOLGA3, TRIB1, CAMKK1, RPA1, TMEM132E, LMNA, ZDHHC16, VPS13C, LAGE3, FBXO31,
NUP88, FAM86HP, RAB11FIP1, RITA1, DHPS, SMARCD2, NPLOC4, ZNF503-AS2, CCDC32, SNHG4, IMP4, ENO1, ADISSP, ZNF202, EGLN2, WDR24, ZNF621, PITPNA, COA6, BCAS2, SPRED3, IGSF11, MIR3652, UNK, CBX6,
SMG5, MASTL, ZNF322, RBM19, NRAS, RMI1, DKC1, PCGF2, SBDS, MRPL44, PRKCA, RNF34, SLC35D4, ODAD1, C19orf25, MTERF4, PFN1, LAMTOR5, URB2, OVCA2, ZFYVE9, SKIC3, VPS50, TSR2, NUP155,
FANCB, TNS3, REXO4, SPRING1, SLC49A4, DMAC1, METAP1D, RBBP6, ATPAF2, RNASEK-C17orf49, AKAP10, ACTN1, ERCC6, ELP3, RCAN1, PGBD4, DHX33, RPN1, SMARCD1, CCDC88A, MGAT2, SLC25A38, PLA2G12A, UGT2B7, MATCAP2,
ANAPC5, ZNF84, COPS7B, PIP5K1A, HMGXB3, BORCS8-MEF2B, ZNF3, CBARP, KPNA2, VGF, PNPO, PRPF3, ARHGEF16, TBC1D15, DDIT4, POGK, PINK1, FKBP5, SLC25A10, FAF1, CCDC6, TMEM126A, PKD1, UQCR11, ST13,
CIRBP-AS1, KLF3, CORO7-PAM16, ZNF76, B3GNT1, RSAD1, TTI2, CHFR, FOSL1, FAABTP, KDM4C, GEM, CEP83, PURA, CCDC107, HDGFL2, PARL, MYBBP1A, SNORD51, UQCRC2, C3orf38, KLHL24, PKN1, RAB7A, SNORA50C,
RGS9BP, KCNG3, GALK2, MIR933, SLC39A14, COMMD2, KLLN, RBM25, TSTD2, WDR4, RPL24, CTDSP1, PRICKLE4, RELB, AKT1S1, GMNN, UPP1, MFSD2B, ZNF263, IGF2BP3, SMAD7, AVL9, DPH1, CYP20A1, TAF1D,
PLPP2, JOSD2, LUZP1, DHCR7, NAA15, RBM28, STIP1, SRBD1, MIMS1, MTCL3, BDNF, PRKAG1, SPHK2, B3GNT9, SLC35A4, VPS9D1, HOXA7, OBI1, SNORA17B, TST, DYM, RPL7L1, EFTUD2, MBNL1, TFRC,
COQ8B, SCAF1, ABHD4, USP32, CNNM1, TIPARP-AS1, NUDT9, SIAH2, CAMK2D, ORAI1, ERCC8, UBE2F-SCLY, PGRMC2, RO60, MIR1245B, BKGD, IP6K1, ST3GAL1, RPS11, MYC, NUCLEOLIN, SRSF6, HOXA1, DHX30, LOC100505782,
FAN1, ZNF417, FBXW4, PHF20L1, TMED10, FAM76B, PAFAH1B3, ARIH1, MIR22HG, KPNA4, SF3B6, GATB, DECR2, MRPL24, CLCN7, B4GALT4, IRF2BP2, COX7A2L, GATD1, EIF1B, SH2B3, DUS1L, PDIK1L, RBBP4, VASP,
CEP162, FITM2, PCK2, IGF2R, SUZ12P1, PHLPP1, MIR4276, RTEL1-TNFRSF6B, WDR26, AP3S2, MICAL2, AMPD2, COPZ1, FNIP1, MITF, SYNCRIP, ELAC1, KLF16, PIERCE1, NEURL1, PACC1, CCDC43, ESRRA, DDX39A, RAD17,
TMEM135, DNAJC9-AS1, RRP8, SUGCT, KCNE4, ZFAND2B, NCOA7, LOC90246, THOC6, IPO13, PLS3, FGD6, LOC100507250, CRB2, TBC1D20, RBBP5, PDIA5, IGF2BP1, SOX12, MIR338, TATDN3, TEN1, NAB2, H1-2, DHX9,
KIF2A, FRA10AC1, FAM174C, TMEM126B, UBE2D4, PABPN1, SNRNP70, UBR5, SLF2, LYPD1, MMS19, ZNF367, HPS4, GMPPA, GPR32, GGN, KIFC2, BAX, ENC1, EPC1, FBXL2, MRM3, RPS25, NDUFAF5, SLEAR,
H4C12, SRM, DNAAF5, LIG3, MIR142, FER, YAF2, RLF, ITFG2, OSBPL1A, KREMEN2, TMEM268, MAP2K1, ZCWPW1, COX16, SLC39A3, DNAJC5B, LOC400548, DUSP6, TMEM79, EIF4EBP3, CAPZA2, KBTBD3, RCHY1, ATF6,
FBXO27, AMN1, STK25, BABAM2, SCO2, HSD17B14, EXOC1, CPLX2, FBXL14, PER1, MFHAS1, MORF4L1, PEPD, ZFAND5, CUL9, OGDHL, HDGF, SLC25A32, CCDC97, ZNF684, LOC642361, WSB1, ZBED3, CLPX, TMEM258,
POLDIP2, BCKDHA, TMEM242, ARF6, NR1H3, AURKAIP1, SHF, RRP15, CLCN6, TAF4B, JMY, SOAT1, TXLNG, PABPC1, CPT1A, MORC2, MRPL45P2, MAFF, GGNBP2, CLUH, GNAI3, TASOR2, APMAP, MRPL38, ABCA15P,
MAPK6, RPL5, FH, AASDH, TXN2, JOSD1, KLK10, LRRC8D, COMMD8, XPO1, MIR611, SHARPIN, ATXN3, CAHM, VPS8, PKN2, GBA1, PLAAT3, CNDP2, SPTLC1, MIR615, SNORD49B, MAP1LC3B, ATP6V1A, FNBP4,
NOCT, ARL2, LINC01547, NOL7, WASHC4, DDX21, PPP1R3E, DLG1, RPL41, SLC35E2B, RAET1K, TMEM68, FAM168B, PSMC2, SNORA71D, IGFL4, TGFBRAP1, ZNF341, SC5D, C15orf61, RAB11FIP5, PHKG2, GPS2, MIR3180-2, NOLC1,
APRT, FOXD3, GTF2IRD2B, MRPL27, FAHD1, INTS9, RRS1, GOPC, UTP6, HNRNPH3, MYO19, SNORD114-27, OSER1, RAB5B, AKAP1, SOCS2, HIRA, CFL1, TNFRSF21, ODC1, MANBA, LOC100270804, PI4KA, USP27X, BNIP1,
MIR632, SNORD15A, ACSF3, DCUN1D4, STMN1, MCCC1, MCM7, SMG7-AS1, SLC25A40, RIDA, BMS1, C2orf76, NUP98, NUAK2, CDKN1B, SCAF8, ZSWIM8, TP53, THSD1P1, UTP4, ZNF579, TADA1, SOX8, HMGN4, RBM3,
FMC1, DOLK, RACGAP1, TRMT112, ATP1B3, IFT38, REV1, TIMELESS, CXXC1, RPL13AP5, ZFP62, BAG4, TULP2, MAPK3, ZMYND12, FUNDC2, PIM2, C9orf43, EEPD1, FAM13B, AP5S1, RPS29, WDR75, GNAS-AS1, OCEL1,
DET1, GALNT11, WDR74, KDM3A, HES4, SNORD35A, GFM1, DIAPH2, ANKRD53, FUT2BP, NAMPT, VAPA, QTRT2, LOC100507634, ADAM10, PIAS2, KNL1, TCEANC, IKBKB, ZNF219, TTC41P, PER2, STK17B, ATP6V1C1, HROB,
VPS18, FNTA, ACBD6, IRS1, PAFAH2, SPATC1L, FBXO32, PPP2R3C, MARS2, NOP10, BIRC6, GTF3C3, CCDC47, MRPL40, TBCB, EIF2B2, RNF166, UBTD1, KRAS, FAM86EP, KIF11, SLC7A5, DYNC1H1, PLXDC1, POLDIP3,
UTP25, RPL37, FAM234A, IFTAP, LARP4, MID1IP1, CNIH4, THAP8, CUX1, MIR3180-5, RNFT2, KDM4B, ARIH2, PLEKHH3, PANX1, IL6R, SCNM1, UTY, EMC7, RNH1, FMNL3, LONP1, ZNF286A, GAPDH, DNAJC25-GNG10,
CACYBP, FTL, SGO1, GRB14, SMIM11, MRPS24, TIMM10, TOP3A, H2BC12, ZBTB11, MIR4726, OSGIN1, BLM, TPCN1, TOPORS, EIF5B, VSIG10L, RPS15, SMG1, ARHGAP12, DPH2, RGL2, RPL13A, PECR, MDP1,
TRIM35, FBXO33, PSD, AP3M2, HSPE1, SNORD29, TAF12, MSTO1, ANG, PPP1R12C, TCOF1, CCDC144CP, SLX1B, HSPA4, ZNF446, LTBR, LARGE1, PCLO, SAP130, MBD6, SNORD76, CAPN7, SEPHS2, NDUFAF4, GIGYF2,
SLC6A6, MTERF1, SMIM26, SLC1A5, CIRBP, GTF2H2C, TBL1X, INTU, RPL19, INTS5, GAN, LMAN2L, RALGAPA2, UTP14A, AMMECR1L, ZBTB45, SACM1L, LZTS2, ALCAM, FDFT1, THAP10, NACC1, PSME3, TSR3, SNRNP48,
PMVK, SNAP47, IGHMBP2, ETFA, POLR3H, NEURL2, ILF3, POP1, SPART-AS1, SLC25A5-AS1, LAS1L, GNPDA2, TIGD1, ARHGEF1, CYSTM1, INTS6, COG8, FGL1, VMP1, POLR3C, PFDN2, MCRIP2, ZNF768, SNORA70, ZNF286B,
PNMA6A, XPNPEP3, MPHOSPH10, CFLAR-AS1, ZNF408, EARS2, LCORL, RAN, ALX1, ALG10, UBAC1, DGLUCY, TYW1, DUS4L, DHODH, FAAP24, ECSIT, PRDX5, DCAF11, YJU2, AP4E1, MRPL2, PPIA, ADSL, FBXW8,
HECTD3, ZFAT, DDX10, RHCG, CYP24A1, RBKS, LSM12, RETREG2, SLC16A13, PSMB10, FAM89B, H2BC5, CCDC61, SNORA24, HES7, PPP6R1, ENKUR, LOC728024, NEK8, NAT10, PSME3IP1, BUB3, CHAMP1, SNRPB, PIGP,
RBM15B, ZSWIM4, PDCD4, NOP53, MMAB, SNORD55, SLC6A15, CHCHD2, TASP1, TXN, HOMER1, AKAP11, MGA, HNRNPK, IRF3, ZFYVE1, SNX8, MRPL48, EIF3K, FCGRT, PLBD2, PRDM4, LIN7B, GGA2, LOC100128531,
SPPL3, GCHFR, NAA40, STX7, MIR663A, PRPSAP2, RIMKLB, LRRC59, SLC17A5, IRAK3, RNASE4, ARMCX3, RBX1, SLC39A1, RAI14, WEE1, DDX55, TMEM94, HCFC1R1, LIN54, TMA16, AP1S2, EFCAB12, RRAS, PAQR5,
EIF1, WLS, LTA4H, ADAT2, RPS5, UTP18, ARL2-SNX15, DTX3, SLC44A1, PACRGL, MNX1, SNORD46, NTMT1, GLS, TRIM11, ATF7IP, MKKS, LSMEM1, UBE2V2, CCNG2, SCLY, NTSR2, BORCS8, PTBP1, ZNF837,
MAFG-AS1, HUS1, RELL1, ESD, SRC, CEMP1, ATG2B, TFCP2, TMED7-TICAM2, SNORA3A, ULK2, MRRF, LMTK2, SEC11C, MAPT, DCDC1, ARL14EP, PPA1, TNKS2, EFEMP2, BATF2, TRMT61A, PKNOX1, ARIH2OS, DTWD1,
FBXO46, RMC1, PARP3, FGF7P6, ZNF771, ST7, CEP250, MIPEP, RPPH1, SLC31A2, GTF3C5, CCNL1, RAD50, MAT2A, NEAT1, COPS4, ZDHHC4, GNS, HIF1A, TTLL11, NUP42, SLC22A4, DPY19L2, MRPS35, SLC61A1,
BHLHE40, MCAT, SLC30A6, ZNF276, FKBPL, CUL3, RTEL1, PCF11, CNOT4, MDC1, SETDB1, DDB2, SRRD, CEP15, SEC11A, SND1, AKR7A2, KHDRBS1, MMAA, FAM161A, UROD, SNORD26, PPP1R3B, MTHFD2, MCEE,
MLX, NOP16, RAP2A, ING4, ZFP91, SEC23IP, POGLUT1, MIR3180-1, M6PR, KCTD5, ZNRF2P2, TAF9, ZC3H4, SPRED1, HABP4, LAP3, TAF8, CKAP5, MKLN1, PHTF2, RNF145, LINC00273, GTPBP1, NME1-NME2, DIP2B,
RNF7, RNU11, EPG5, MRPL37, RHOT2, STX16-NPEPL1, MIR3656, MKRN2, RAB4B, CRY1, DCPH1, BROX, MFSD12, REPIN1, RHOBTB3, PPIL4, RPS14, STAMBP, SYNGAP1, NCOR1, TEF, CEP120, GPATCH3, MSL2, PANK3,
CREB3L1, SMAD2, DNAAF1, MRPL58, FUBP3, ARRDC2, S100A6, RCBTB1, DPY19L4, NUP107, MAST3, HDAC2, ANAPC7, STRBP, POLR2I, PRKAR1B, ZNF292, MED13L, ERLEC1, RPS16, WNT9A, RRP12, HSPB6, PEBP1, THUMPD3,
HNRNPDL, FGF7P3, TBC1D13, WASH5P, SLC25A13, NOTCH2NLA, SLC33A1, SUMO3, TIGD6, TNPO2, CPEB1, SLC38A2, SRFBP1, MAP3K12, GLMP, ACY1, KDSR, DDX1, MICU1, COL6A4P1, MTCH1, LOC100272217, ADIPOR2, WDR25, MIR3143,
IARS1, FCSK, TNFAIP3, MIR658, AGTPBP1, CISD2, GALNS, EIF4G1, RRP7BP, ARMCX6, MRPL41, TRDMT1, MAF1, VLDLR, HACE1, SNRPE, MIR4521, DPY19L2P2, NSMCE2, SPATA12, RNU12, SMG9, TMEM14C, UBN1, ABHD8,
ASPM, C2CD5, CLK4, YPEL1, RPL10, VPS45, RMND1, RNF185, OSBP, GALNT2, AGPAT4, ANKRA2, TACO1, SMG8, BIRC5, IKBKG, KIAA0586, MBLAC2, C7orf25, ATP5PB, RASA4, ARMC10, SEPSECS, WDR11, MRPL21,
ZCCHC7, IMMT, VPS11, CCDC51, PDCD6IP, PCGF1, SRSF2, LTAP1, PSMC4, USP30, NDUFC1, GLRX, PLA2G4C, DOHH, SDR39U1, TRIM41, NR1H2, CRELD1, SNORD27, TP53RK, HDAC5, HMGCR, WASHC5, MATR3, GPX4,
MEX3D, SNRPC, TIMM8A, PMS2P1, SKAP2, USF2, GUSBP15, ARHGEF28, LOC100287036, TTC21B, EMG1, GMFB, RAPGEF6, PDPR, OGDH, ERF, TXNDC11, NPL, POLR3B, C19orf48P, ZZZ3, SNORD54, FASTKD5, ANGEL1, NIF3L1,
COX14, EMC9, SUGP2, GNA13, H2AC21, CCDC144BP, HSPH1, STX6, CENPP, PPP1R37, RPAIN, SPAG9, TOB2, PPM1H, DNASE2, DANCR, ENO3, EIF3F, MRPS23, PGPEP1, TMC8, TIGD5, UQCRFS1, AIDA, FAM162A,
FAM86B2, TTYH3, DNAJC16, BANP, REEP3, SEC14L1, NKAPP1, PPIF, LOC100506469, AEN, CD164, TTLL4, NT5DC3, GTF2H2B, YWHAQ, RPL38, ZBTB24, ARL3, GPX1, METTL8, STAT3, TOP1, LOC643770, ARAP1, MIGA2,
HEMK2, SNORD75, KLHL12, PEMT, PDCD6, MXD3, MIR4482, RBM6, CTDSP2, UNG, RPS20, ZMPSTE24, TMEM147, COMMD3, KHSRP, NDUFAF2, FOXK1, ODF2, PLD3, RP9P, ZNF669, PIAS4, ZNF451, CASC3, TRMT2A,
EIF2B1, PRDX3, PPFIBP2, BFAR, FBXO17, FAM117A, MIR4470, BLTP2, ALDH4A1, NCOA3, RCOR3, PCIF1, METTL2A, GAPVD1, GOLIM4, TBC1D5, RNASEH1, SUPT5H, HMGCL, ZNF547, MRPL36, PYCR2, TCN2, CTBP2, LRPPRC,
GET3, H2BC21, DFFA, NSA2, PLA2G6, HCFC2, GCAT, KLHDC3, WBP2NL, CYTH3, AIRIM, RAB31, PCOTH, MTIF2, TEX55, NNT, HYMAI, FOXM1, TMEM102, TAF6L, DUSP23, LOC256880, TVP23B, JUNB, PGAM5,
DCK, PMS2, HELQ, TRPM7, ECHDC1, MIR4740, ARRDC3, HNRNPR, SNORA6, LRRC49, POLE3, LOC644961, TMPPE, KMT2E, PEX7, IFI35, HEXB, GDI2, TMUB2, VPS26C, GORASP2, UBE2D3, AVPI1, KBTBD2, RCCD1,
LOC100506990, SNORA84, AGA, RPP25, OTUD3, DNAAF10, NDUFS6, SLC25A36, TMEM120B, USP9X, ATF2, ATP5MF, ANAPC13, BORCS6, ALDH6A1, C1orf216, ESF1, BHLHE41, MIR4472-2, RAD52, KLHL21, COA7, GEMIN8, LOC100134368, SCAF11,
CIPC, GGACT, RPS6KA3, ZNF778, RPS8, EFCAB13, PAIP2, RNF115, NAA50, ZNF775, XPO6, EXOSC5, RNASEH2B, RBM39, TMEM132E-DT, BOD1, TOMM20, RBM15, MTOR, PLIN2, EEF2K, STK33, H2AZ1, ITPKC, PSMG3,
ZFTRAF1, CTNS, DNAJC14, MEPCE, MLF1, ZC3HC1, FOSL2, PDE8A, GPAM, CMIP, CCDC146, MCUR1, KCNG1, LOC100506023, FEM1B, MCRS1, FLAD1, BMS1P4, FZD1, MTO1, ORAI3, TMSB10, TMEM131, TNS4, EIF4E2,
CDIP1, SLC38A1, ZNF512, UBOX5, CREBL2, SLX1A-SULT1A3, CD46, RIF1, NUDCD3, CACUL1, MYBL1, NPAS2, RMRP, GBX2, SLC35H1, CLCN5, MAP4K3, ZNF740, DUSP7, GALNT14, HOXA4, RPS12, CD320, MOSPD2, USP6NL,
MAN1B1, RIT1, KDM1A, PRPF40A, SAMD4B, SNHG1, FAM47E, ATIC, CELSR3, ING5, CASP8, CHCHD3, ZBTB25, SLC38A7, CYBRD1, ZHX2, ANKRD27, ADAMTS6, TRIP4, DDX31, WDR36, ZBTB4, DCTN5, CREBRF, CTIF,
OTUD7B, ENO1-AS1, MNAT1, COMMD3-BMI1, BRI3, CENPU, ADPRS, DIAPH1, MCM10, C14orf132, NUDT14, TMEM232, TMEM250, ABCB6, ASB3, FRS3, MVB12B, MAPRE1, PNPT1, SMYD4, POLR2L, NOL8, BTAF1, TEN1-CDK3, C9orf72,
TGFB2, NME2, ABHD17B, UQCC6, RPP30, RNF19B, CHEK1, NATD1, NCOA6, ZC3H10, UVSSA, GSTCD, PLPP6, SLC68A1, CCDC38, KRTCAP2, USP31, FDPS, MIR564, GAA, OSBPL8, NIT1, CHTF8, S100PBP, SLC7A5P2,
UBE2F, LIN52, CMTR2, ATP6V1E1, DNAJC2, XPC, FBXL17, XRRA1, PFKFB2, ARL8B, PRMT2IP, HERPUD1, HSP90B1, OXSR1, INSIG1, CFAP418, CISD1, SLC39A10, STAG3L4, WDR81, KDM3B, ASAH1, CCAR2, KAT7, FOXN2,
ANKRD50, NRG2, THUMPD2, TUBA1B, H1-10, DACT3, IFT56, TSEN2, GLYR1, ODAD3, MARCHF7, PFN2, C2orf42, ZBTB21, WDSUB1, ACTMAP, ZC3H8, LOC100507217, MRPS15, TSC2, GNL3L, SMAD3, DNAJC24, COPS2, RLIM,
SNORD110, NAGPA, H4C15, NFX1, ETV1, NDUFS1, CBR1, MIR1282, ACCS, MRM1, TPP2, ADIRF, HOXD4, FOXD1, LRRC34, B4GALT7, RANBP1, SNX17, P3H3, NCKAP1, KPNB1, EN2, NFKBIZ, FLCN, SNX2,
TMEM69, TRMT1, C12orf57, SLX1B-SULT1A4, GTF2H3, SPHK1, NT5DC2
